Set: mitochondrial respiratory chain complex IV (GO:0005751)
Species: Caenorhabditis elegans
Database: WormEnrichr library GO Cellular Component GeneRIF Predicted zscore
Set type: genes predicted for the term from their co-expression with genes already linked to it

Genes (200):
aagr-1, aagr-2, abce-1, abcf-3, abhd-3.2, AC3.5, acer-1, aco-2, acox-1.4, acp-6, acs-1, acs-11, acs-19, ads-1, adsl-1, alh-1, alh-11, alh-6, apy-1, asp-2, asp-4, asp-5, atad-3, atic-1, atn-1,
bcat-1, bckd-1B, C01B10.3, C05D12.3, C05D2.8, C23H3.2, C32F10.8, C49A9.2, cars-1, catp-7, clec-160, coq-1, coq-8, cpr-6, csq-1, ctps-1, cyn-1, dct-6, ddl-3, del-6, dhs-24, dhs-3, dlat-1, ears-1, ech-5,
ech-7, eelo-2, eif-2alpha, eif-3.D, eif-3.I, elo-1, elo-2, elo-6, enol-1, eppl-1, erfa-1, erm-1, exc-15, F32H5.1, F38B6.4, F54D5.4, F54D5.7, F55H12.4, F56F10.1, far-8, fard-1, fars-1, fat-2, fat-4, fat-6,
fce-1, gcst-1, gdh-1, ges-1, gldc-1, glna-1, gmps-1, gpdh-3, gsy-1, gta-1, H06H21.8, haao-1, hacd-1, hpo-34, hsp-75, iars-2, idhg-2, ipgm-1, ivd-1, K02D10.1, K12H4.7, kat-1, kdin-1, kola-5, lbp-6,
ldp-1, lec-6, let-630, let-754, lys-8, M01F1.4, M04B2.4, mars-1, mccc-1, mccc-2, mdh-1, men-1, mrpl-45, mrpl-46, mrps-18B, mrps-18C, mrps-27, mrps-30, nars-1, ndg-4, nduf-9, nrf-6, nspg-7.1, nsun-2, nuo-5,
oatr-1, ogdh-1, ola-1, papl-1, pas-7, pck-2, pes-9, pfas-1, pges-2, pgm-1, pgp-3, pmt-1, pmt-2, pph-5, ptr-13, R31.2, rack-1, rpl-13, rpl-14, rpl-19, rpl-21, rpl-22, rpl-27, rpl-27A, rpl-32,
rpl-6, rpl-7, rps-11, rps-14, rps-17, rps-18, rps-20, rps-3, rps-3A, rps-4, rps-7, rpsa-1, smp-2, snx-3, spl-1, spl-3, sptl-1, srdh-1, strt-10, T04A8.7, T10F2.2, T21C9.6, T22D1.3, T25B9.9, tald-1,
tars-1, tba-4, tkt-1, tmem-135, tomm-70, tpi-1, tre-2, tre-4, ttr-46, tufm-2, tyr-4, unc-27, VF13D12L.3, vha-6, W10C8.5, wars-1, Y32F6A.4, Y37D8A.2, Y37E3.17, Y43C5A.2, Y7A5A.1, ZK1320.3, ZK1320.9, ZK1321.4, zmp-4
